Organism: Drosophila melanogaster
Source: FlyEnrichr library GO Cellular Component 2018
Set type: genes annotated to a Gene Ontology cellular component

Genes (20):
sun, ATPsynC, ATPsyndelta, ATPsynG, Neb-cGP, ATPsynbetaL, ATPsynE, CG15458, ATPsynCF6L, ATPsynbeta, ATPsyngamma, knon, ATPsynepsilonL, ATPsynF, CG15459, ATPsynD, ATPsynGL, blw, CG10731, ATPsynB

Set: mitochondrial proton-transporting ATP synthase complex (GO:0005753)
